# apoptotic process

Organism: Xenopus tropicalis
Source: Gene Ontology annotations
Aspect: biological process
Evidence codes: IBA biological aspect of ancestor; IEA electronic annotation; ISS sequence or structural similarity

A programmed cell death process which begins when a cell receives an internal (e.g. DNA damage) or external signal (e.g. an extracellular death ligand), and proceeds through a series of biochemical events (signaling pathway phase) which trigger an execution phase. The execution phase is the last step of an apoptotic process, and is typically characterized by rounding-up of the cell, retraction of pseudopodes, reduction of cellular volume (pyknosis), chromatin condensation, nuclear fragmentation (karyorrhexis), plasma membrane blebbing and fragmentation of the cell into apoptotic bodies. When the execution phase is completed, the cell has died.

Genes annotated directly (2):
- melk (maternal embryonic leucine zipper kinase): acts upstream of or within, ISS
- stk4 (serine/threonine kinase 4): acts upstream of or within, ISS

Genes annotated directly: acts upstream of or within, IEA (31):
apaf1 bad bcl10 bcl2 bcl2l11 bcl2l13 birc6 bmf bok cul1 cul3 dap3 dedd dedd2 dffb diablo fas faslg gramd4 LOC100487884 notch2 pawr pdcd6 ppp1r13b rnf152
sav1 tfpt tnfrsf14 tp53 tp63 tp73

Genes annotated directly: acts upstream of or within, IEA | involved in, IBA (4):
cidea, cideb, cidec, dffa

Genes annotated directly: involved in, IBA (18):
aifm1, atcay, bnip2, bnipl, casp3.2, casp6, casp7, casp9, cyfip2, ddit4, pdcd2l, plscr3, plscr4, prune2, relt, tchp, traf7, XB5812047

Further genes annotated to more specific terms (66):
- aatk (apoptosis-associated tyrosine kinase)
- aifm2 (AIF family member 2)
- aifm3 (AIF family member 3)
- anxa6 (annexin A6)
- atg3 (autophagy related 3)
- bak1 (BCL2 antagonist/killer 1)
- bax (BCL2-associated X protein)
- bcl2l1 (BCL2 like 1)
- bcl2l2 (BCL2-like 2)
- bid (BH3 interacting domain death agonist)
- bnip3 (BCL2/adenovirus E1B 19kDa interacting protein 3)
- bnip3l (BCL2/adenovirus E1B 19kDa interacting protein 3-like)
- casp8ap2 (caspase 8 associated protein 2)
- cdip1 (cell death-inducing p53 target 1)
- cdk5 (cyclin-dependent kinase 5)
- chek2 (checkpoint kinase 2)
- chn2 (chimerin 2)
- coa8 (cytochrome c oxidase assembly factor 8)
- crip1 (cysteine-rich protein 1 (intestinal))
- dap (death-associated protein)
- dapk1 (death associated protein kinase 1)
- ddit3 (DNA damage inducible transcript 3)
- dicer1 (dicer 1, ribonuclease III)
- dido1 (death inducer-obliterator 1)
- dnase2 (deoxyribonuclease II, lysosomal)
- dnase2b (deoxyribonuclease II beta)
- dnm1l (dynamin 1-like)
- endog (endonuclease G)
- ern1 (endoplasmic reticulum to nucleus signaling 1)
- ern2 (endoplasmic reticulum to nucleus signaling 2)
- exog (exo/endonuclease G)
- fam162a (family with sequence similarity 162 member A)
- fhit (fragile histidine triad)
- hic1 (hypermethylated in cancer 1)
- hic2 (hypermethylated in cancer 2)
- hipk1 (homeodomain interacting protein kinase 1)
- hipk2 (homeodomain interacting protein kinase 2)
- hspd1 (heat shock protein family D (Hsp60) member 1)
- LOC100487218 (uncharacterized LOC100487218)
- LOC101732196 (apoptosis-associated speck-like protein containing a CARD)
- LOC101732341 (protein FAM162A)
- LOC101734738 (cysteine-rich protein 1)
- LOC101735170 (acyl-coenzyme A thioesterase THEM4)
- LOC108644487 (neurofilament heavy polypeptide-like)
- LOC108648783
- LOC116407562 (NACHT, LRR and PYD domains-containing protein 1b allele 3-like)
- LOC116407632 (NACHT, LRR and PYD domains-containing protein 1b allele 2-like)
- lonrf2 (LON peptidase N-terminal domain and ring finger 2)
- map3k5 (mitogen-activated protein kinase kinase kinase 5)
- mcl1 (MCL1, BCL2 family apoptosis regulator)
- mllt11 (MLLT11, transcription factor 7 cofactor)
- nlrp1 (NLR family, pyrin domain containing 1)
- plekho2 (pleckstrin homology domain containing O2)
- prkdc (protein kinase, DNA-activated, catalytic subunit)
- rhot2 (ras homolog family member T2)
- siva1 (SIVA1, apoptosis-inducing factor)
- tnfrsf10b (tumor necrosis factor receptor superfamily member 10b)
- tnfrsf21 (tumor necrosis factor receptor superfamily member 21)
- tnfsf12 (TNF superfamily member 12)
- topors (topoisomerase I binding, arginine/serine-rich, E3 ubiquitin protein ligase)
- tradd (TNFRSF1A-associated via death domain)
- uri1 (URI1 prefoldin-like chaperone)
- xkr4 (XK related 4)
- xkr6 (X-linked Kx blood group related 6)
- xkr7 (X-linked Kx blood group related 7)
- xkr8 (X-linked Kx blood group related 8)

Identifier: GO:0006915
Synonyms: apoptotic cell death; apoptotic programmed cell death; programmed cell death by apoptosis
Parent terms: is a programmed cell death
Child terms with annotated genes: inflammatory cell apoptotic process (1); apoptotic mitochondrial changes (16); myeloid cell apoptotic process (1); glial cell apoptotic process (1); neuron apoptotic process (10); leukocyte apoptotic process (3); apoptotic signaling pathway (54); execution phase of apoptosis (14); apoptotic process involved in development (4)
